Organism: Candida albicans SC5314
Source: Gene Ontology annotations
Aspect: cellular component
Evidence codes: IBA biological aspect of ancestor; IDA direct assay; IEA electronic annotation

Genes annotated directly (5):
- TEP1 (putative phosphatidylinositol-3,4,5-trisphosphate 3-phosphatase): located in, IEA
- YPT52 (Rab family GTPase): located in, IDA PMID:23709183
- YPT53 (Rab family GTPase): located in, IDA PMID:23709183
- VPS21 (Rab family GTPase): located in, IDA PMID:19364843 | is active in, IBA
- PEP1 (type I sorting receptor): located in, IEA

Genes annotated directly: is active in, IBA (10):
CAALFM_C105120WA, VPS41, CAALFM_C202840CA, VPS8, NHX1, CAALFM_C110840CA, YPT7, VPS35, VPS15, YPT72

Further genes annotated to more specific terms (14):
- VTI1 (v-SNARE protein)
- CAALFM_C405160CA (uncharacterized protein)
- VPS2 (ESCRT-III subunit protein)
- VPS36 (ESCRT-II subunit protein)
- VPS24 (ESCRT-III subunit protein)
- CAALFM_C502830WA (uncharacterized protein)
- CTA1 (Cta1p)
- CAALFM_C200870WA (uncharacterized protein)
- APE2 (metallo-aminopeptidase)
- LKH1 (bifunctional aminopeptidase/epoxide hydrolase)
- CAALFM_CR03960CA (uncharacterized protein)
- CAALFM_C102510WA (uncharacterized protein)
- SNF7 (ESCRT-III subunit protein)
- CAALFM_C111920WA (uncharacterized protein)

GO term: late endosome
A prelysosomal endocytic organelle differentiated from early endosomes by lower lumenal pH and different protein composition. Late endosomes are more spherical than early endosomes and are mostly juxtanuclear, being concentrated near the microtubule organizing center.
Identifier: GO:0005770
Synonyms: prevacuolar compartment
Parent terms: is a endosome
Child terms with annotated genes: multivesicular body (9); late endosome membrane (4); Mon1-Ccz1 complex (1)
